Relations of Homo sapiens DEGS1 in curated interaction databases, through Pathway Commons

DEGS1 interacts with APLNR (IntAct/BioGRID) [PMID 28514442]; BSCL2 (BioGRID) [PMID 33961781]; C4orf3 (IntAct/BioGRID) [PMID 26186194, 28514442, 32296183, 33961781]; CACNG1 (BioGRID) [PMID 33961781]; CD79A (IntAct/BioGRID) [PMID 28514442, 33961781]; CFTR (IntAct) [PMID 35156780]; CLEC2B (BioGRID) [PMID 33961781]; COX4I1 (BioGRID) [PMID 33961781]; CPLX2 (IntAct/BioGRID) [PMID 28514442, 33961781]; CYP51A1 (BioGRID) [PMID 35271311]; DNAJC25 (BioGRID) [PMID 33957083]; E2F1 (BIND) [PMID 12808131]; EGFR (HPRD) [PMID 9188692]; EIF3E (IntAct) [PMID 17353931]; EIF5B (IntAct/BioGRID) [PMID 26186194, 28514442]; EIPR1 (IntAct/BioGRID) [PMID 17353931]; EPS15L1 (BioGRID) [PMID 35271311]; FLOT2 (BioGRID) [PMID 26186194]; FOXP4 (IntAct) [PMID 17353931]; GPR12 (BioGRID) [PMID 33961781]; GPR17 (BioGRID) [PMID 33961781]; GTF2F1 (BioGRID) [PMID 26186194]; HDGFL2 (BioGRID) [PMID 26186194]; IGHM (BioGRID) [PMID 33961781]; KCNA2 (BioGRID) [PMID 33961781].
DEGS1 interacts with LAMTOR1 (BioGRID) [PMID 33961781]; LMNA (BioGRID) [PMID 32344865]; LPAR6 (IntAct/BioGRID) [PMID 26186194, 28514442]; LSG1 (BioGRID) [PMID 26186194]; MAX (BIND) [PMID 12808131]; MOB1A (IntAct) [PMID 17353931]; MYC (BIND) [PMID 12808131]; NAGPA (IntAct/BioGRID) [PMID 21988832]; NCR3LG1 (IntAct/BioGRID) [PMID 28514442, 33961781]; NRG1 (BioGRID) [PMID 26186194]; NT5E (BioGRID) [PMID 26186194]; NUDT21 (IntAct) [PMID 17353931]; OPRL1 (BioGRID) [PMID 33961781]; OPRM1 (IntAct/BioGRID) [PMID 28514442]; PACC1 (IntAct/BioGRID) [PMID 28514442]; PCMT1 (IntAct) [PMID 17353931]; POTEE (BioGRID) [PMID 35271311]; PSEN1 (IntAct/BioGRID) [PMID 25959826]; PTH1R (IntAct/BioGRID) [PMID 26186194, 28514442]; PTH2R (BioGRID) [PMID 33961781]; PYGM (IntAct/BioGRID) [PMID 17353931]; RADIL (IntAct) [PMID 17353931]; RNF4 (BioGRID) [PMID 29180619]; SCARA3 (IntAct/BioGRID) [PMID 26186194, 28514442, 33961781]; SEMA4G (IntAct/BioGRID) [PMID 32296183].
DEGS1 interacts with SF3B3 (IntAct) [PMID 17353931]; SHMT2 (IntAct) [PMID 17353931]; SIRT2 (IntAct/BioGRID) [PMID 26186194, 28514442, 33961781]; SLC16A1 (IntAct/BioGRID) [PMID 17353931]; SLC17A2 (IntAct/BioGRID) [PMID 28514442, 33961781]; SUPT6H (BioGRID) [PMID 26186194]; SURF4 (IntAct/BioGRID) [PMID 17353931]; SURF6 (BioGRID) [PMID 35271311]; TAF1 (BIND) [PMID 12808131]; TCTN3 (IntAct/BioGRID) [PMID 26638075]; TGFA (BioGRID) [PMID 33961781]; TGOLN2 (BioGRID) [PMID 35696571]; TIPARP (BioGRID) [PMID 35439318]; TMEM276 (BioGRID) [PMID 26186194, 33961781]; TRIM67 (BioGRID) [PMID 36215168]; UFD1 (BioGRID) [PMID 26186194]; VAPA (BioGRID) [PMID 35271311]; VAPB (BioGRID) [PMID 35271311]; ZFTRAF1 (BioGRID) [PMID 26186194, 33961781].